# nurse cell apoptotic process (GO:0045476)

Organism: Drosophila melanogaster
Source: FlyEnrichr library GO Biological Process GeneRIF Predicted zscore
Set type: genes predicted for the term from their co-expression with genes already linked to it

Genes (91):
- 18w (18 wheeler)
- ACC (Acetyl-CoA carboxylase)
- Acsl (Acyl-CoA synthetase long-chain)
- AdamTS-A (ADAM metallopeptidase with thrombospondin type 1 motif A)
- apolpp (apolipophorin)
- Apoltp (Apolipoprotein lipid transfer particle)
- Ask1 (Apoptotic signal-regulating kinase 1)
- bchs (blue cheese)
- beta-Spec (beta Spectrin)
- bowl (brother of odd with entrails limited)
- Cad99C (Cadherin 99C)
- ci (cubitus interruptus)
- Cirl (Calcium-independent receptor for alpha-latrotoxin)
- cnc (cap-n-collar)
- crb (crumbs)
- Dad (Daughters against dpp)
- dally (division abnormally delayed)
- daw (dawdle)
- Dhc64C (Dynein heavy chain 64C)
- dlp (dally-like)
- dpp (decapentaplegic)
- drpr (draper)
- ds (dachsous)
- dsb (debris buster)
- Dys (Dystrophin)
- ec (echinus)
- ed (echinoid)
- fng (fringe)
- fon (fondue)
- foxo (forkhead box, sub-group O)
- ft (fat)
- fz2 (frizzled 2)
- Gba1b (Glucocerebrosidase 1b)
- Gli (Gliotactin)
- GNBP3 (Gram-negative bacteria binding protein 3)
- gukh (GUK-holder)
- if (inflated)
- Inx2 (Innexin 2)
- Itpr (Inositol 1,4,5,-trisphosphate receptor)
- jar (jaguar)
- kel (kelch)
- klar (klarsicht)
- kug (kugelei)
- Lpin (Lipin)
- Lrrk (Leucine-rich repeat kinase)
- Lrt (Leucine-rich tendon-specific protein)
- ltl (larval translucida)
- magu (magu)
- Mical (Molecule interacting with CasL)
- modSP (modular serine protease)
- Ncc69 (sodium chloride cotransporter 69)
- nec (necrotic)
- Nf1 (Neurofibromin 1)
- noc (no ocelli)
- Nrx-IV (Neurexin IV)
- pain (painless)
- Pcf11 (Pcf11 cleavage and polyadenylation factor subunit)
- PGRP-LC (Peptidoglycan recognition protein LC)
- pk (prickle)
- PKD (Protein Kinase D)
- Pkn (Protein kinase N)
- PlexA (Plexin A)
- PlexB (Plexin B)
- Plp (Pericentrin-like protein)
- poe (purity of essence)
- Ptp10D (Protein tyrosine phosphatase 10D)
- pug (pugilist)
- pyd (polychaetoid)
- rhea (rhea)
- rols (rolling pebbles)
- sano (serrano)
- sas (stranded at second)
- scrib (scribble)
- Ser (Serrate)
- sev (sevenless)
- shf (shifted)
- shg (shotgun)
- shot (short stop)
- so (sine oculis)
- SPE (Spatzle-Processing Enzyme)
- svp (seven up)
- Tango1 (Transport and Golgi organization 1)
- tkv (thickveins)
- Tnks (tankyrase)
- tsl (torso-like)
- tud (tudor)
- uif (uninflatable)
- vari (varicose)
- Wdr62 (WD repeat domain 62)
- wit (wishful thinking)
- wnd (wallenda)
